RPL13 (Homo sapiens): relations recorded in curated interaction databases (part 2 of 2)

RPL13 interacts with RPL41 (IntAct) [PMID 25901680, 29143818]; RPL5 (IntAct/BioGRID) [PMID 22939629, 25901680, 26344197, 29143818, 33479117, 33961781 and 2 more]; RPL6 (IntAct/BioGRID) [PMID 22939629, 25901680, 26344197, 29143818, 33479117, 33961781 and 1 more]; RPL7 (IntAct/BioGRID) [PMID 22939629, 25901680, 26344197, 29143818, 33479117, 33961781]; RPL7A (IntAct/BioGRID) [PMID 22863883, 22939629, 25901680, 26344197, 29143818, 33479117 and 2 more]; RPL7L1 (BioGRID) [PMID 33961781]; RPL8 (IntAct/BioGRID) [PMID 25901680, 26344197, 29143818, 33479117, 33961781]; RPL9 (IntAct/BioGRID) [PMID 25901680, 26344197, 29143818, 33479117, 33961781, 35831314]; RPL9P7 (IntAct/BioGRID) [PMID 25901680, 26344197, 29143818, 33479117, 33961781, 35831314]; RPL9P8 (IntAct/BioGRID) [PMID 25901680, 26344197, 29143818, 33479117, 33961781, 35831314]; RPLP0 (BioGRID) [PMID 22863883, 22939629, 26344197, 33961781, 35831314]; RPLP0P6 (BioGRID) [PMID 22939629]; RPLP1 (BioGRID) [PMID 26344197, 33961781, 35271311]; RPLP2 (BioGRID) [PMID 33961781, 35831314]; RPS10 (IntAct/BioGRID) [PMID 25901680, 26344197, 29143818]; RPS11 (IntAct/BioGRID) [PMID 25901680, 26344197, 29143818]; RPS12 (IntAct/BioGRID) [PMID 26344197, 29143818]; RPS13 (IntAct/BioGRID) [PMID 22939629, 25901680, 26344197, 29143818, 33961781]; RPS14 (IntAct/BioGRID) [PMID 25901680, 26344197, 29143818]; RPS15 (IntAct/BioGRID) [PMID 25901680, 26344197, 29143818]; RPS15A (IntAct/BioGRID) [PMID 22939629, 25901680, 26344197, 29143818]; RPS16 (IntAct/BioGRID) [PMID 22939629, 25901680, 26344197, 29143818, 35271311]; RPS17 (IntAct) [PMID 25901680, 29143818]; RPS18 (IntAct/BioGRID) [PMID 25901680, 26344197, 29143818]; RPS19 (IntAct/BioGRID) [PMID 25901680, 26344197, 29143818].
RPL13 interacts with RPS2 (IntAct/BioGRID) [PMID 22939629, 25901680, 26344197, 29143818, 35271311]; RPS20 (IntAct/BioGRID) [PMID 22939629, 25901680, 26344197, 29143818]; RPS21 (IntAct/BioGRID) [PMID 22939629, 25901680, 29143818]; RPS23 (IntAct/BioGRID) [PMID 22939629, 25901680, 26344197, 29143818]; RPS24 (IntAct/BioGRID) [PMID 25901680, 29143818, 34079125]; RPS25 (IntAct/BioGRID) [PMID 22939629, 25901680, 26344197, 29143818, 35271311]; RPS26 (IntAct/BioGRID) [PMID 25901680, 26344197, 29143818]; RPS27 (IntAct/BioGRID) [PMID 25901680, 26344197, 29143818]; RPS27A (IntAct/BioGRID) [PMID 25901680, 26344197, 29143818]; RPS27L (BioGRID) [PMID 22939629]; RPS28 (IntAct/BioGRID) [PMID 22939629, 25901680, 29143818]; RPS29 (IntAct) [PMID 25901680, 29143818]; RPS3 (IntAct/BioGRID) [PMID 22939629, 25901680, 26344197, 29143818]; RPS3A (IntAct/BioGRID) [PMID 22939629, 25901680, 26344197, 29143818, 33961781]; RPS4X (IntAct/BioGRID) [PMID 22939629, 25901680, 26344197, 29143818, 35271311]; RPS4Y2 (BioGRID) [PMID 33961781]; RPS5 (IntAct/BioGRID) [PMID 25901680, 26344197, 29143818]; RPS6 (IntAct/BioGRID) [PMID 22939629, 25901680, 26344197, 29143818, 29568061]; RPS6KB2 (BioGRID) [PMID 25324306]; RPS7 (IntAct/BioGRID) [PMID 22939629, 25901680, 26344197, 29143818]; RPS8 (IntAct/BioGRID) [PMID 22939629, 25901680, 26344197, 29143818, 33961781, 35271311]; RPS9 (IntAct/BioGRID) [PMID 17461779, 25901680, 26344197, 29143818]; RPSA (IntAct/BioGRID) [PMID 22939629, 25901680, 29143818]; RRP12 (BioGRID) [PMID 33961781]; RRP15 (BioGRID) [PMID 33961781].
RPL13 interacts with RRP1B (IntAct/BioGRID) [PMID 20926688, 33961781]; RRP8 (BioGRID) [PMID 33961781]; RRS1 (IntAct/BioGRID) [PMID 28514442, 33961781]; RSBN1 (BioGRID) [PMID 33961781]; RSBN1L (BioGRID) [PMID 33961781]; RSL1D1 (BioGRID) [PMID 33961781]; RSL24D1 (BioGRID) [PMID 33961781]; SART3 (IntAct/BioGRID) [PMID 28514442]; SBDS (BioGRID) [PMID 19602484]; SDAD1 (BioGRID) [PMID 33961781]; SEC61B (BioGRID) [PMID 35271311]; SENP3 (BioGRID) [PMID 26186194]; SERPINA5 (IntAct) [PMID 24388360]; SF3B1 (BioGRID) [PMID 33961781]; SFN (BioGRID) [PMID 17361185]; SMARCA5 (BioGRID) [PMID 33961781]; SMARCD1 (BioGRID) [PMID 33961781]; SMN1 (IntAct/BioGRID) [PMID 19928837, 21900206]; SMN2 (IntAct/BioGRID) [PMID 19928837, 21900206]; SNAI1 (BioGRID) [PMID 29331416]; SNRNP70 (BioGRID) [PMID 29802200]; SNW1 (IntAct) [PMID 20467437]; SON (BioGRID) [PMID 33961781]; SPATS2 (BioGRID) [PMID 33961781]; SPATS2L (BioGRID) [PMID 33961781].
RPL13 interacts with SPDL1 (BioGRID) [PMID 30258100]; SPP1 (BioGRID) [PMID 22779921]; SPRTN (BioGRID) [PMID 33567341]; SPTY2D1 (BioGRID) [PMID 33961781]; SRC (IntAct) [PMID 17474147]; SREK1 (BioGRID) [PMID 33961781]; SRP19 (BioGRID) [PMID 35271311]; SRP68 (BioGRID) [PMID 33961781, 35271311]; SRP72 (BioGRID) [PMID 33961781, 35271311]; SRP9 (BioGRID) [PMID 35271311]; SRPK1 (BioGRID) [PMID 33961781]; SRPK2 (BioGRID) [PMID 26167880, 33961781]; SRPK3 (BioGRID) [PMID 33961781]; SRRM1 (BioGRID) [PMID 33961781]; SRSF5 (BioGRID) [PMID 33961781]; SRSF6 (BioGRID) [PMID 33961781]; SSB (BioGRID) [PMID 35271311]; SSR1 (BioGRID) [PMID 35271311]; STAU1 (BioGRID) [PMID 23125841, 30948266, 33961781]; STAU2 (BioGRID) [PMID 33961781]; SURF6 (BioGRID) [PMID 33961781]; TAF1 (BIND) [PMID 12808131]; TAF1A (BioGRID) [PMID 33961781]; TAF1B (BioGRID) [PMID 33961781]; TAF1C (BioGRID) [PMID 33961781].
RPL13 interacts with TAF1D (BioGRID) [PMID 33961781]; TARBP2 (BioGRID) [PMID 33961781]; TARDBP (BioGRID) [PMID 20020773]; TBK1 (IntAct) [PMID 14743216]; TBL2 (BioGRID) [PMID 33961781]; TBP (BioGRID) [PMID 33961781]; TCF3 (BioGRID) [PMID 22354994]; TENT4B (BioGRID) [PMID 33961781]; TERF2 (IntAct/BioGRID) [PMID 21044950]; TEX10 (IntAct/BioGRID) [PMID 26186194, 28514442, 33961781]; TFCP2 (BioGRID) [PMID 31501420]; TGFB1 (BioGRID) [PMID 27684187]; THAP12 (BioGRID) [PMID 33961781]; THAP3 (BioGRID) [PMID 33961781]; THAP7 (BioGRID) [PMID 26186194]; TK1 (IntAct/BioGRID) [PMID 21900206]; TMPO (BioGRID) [PMID 28902428]; TNF (BioGRID) [PMID 27545878]; TOP2A (BioGRID) [PMID 35271311]; TOPORS (BioGRID) [PMID 33961781]; TP53 (BioGRID) [PMID 23443559, 32807901]; TPT1 (BioGRID) [PMID 35271311]; TRAF4 (BioGRID) [PMID 35895752]; TRIM23 (BioGRID) [PMID 35844135]; TRIM25 (BioGRID) [PMID 29117863].
RPL13 interacts with TRIM29 (BioGRID) [PMID 26381412]; TRIM31 (BioGRID) [PMID 34650049]; TRIM37 (BioGRID) [PMID 33194618]; TRIM56 (BioGRID) [PMID 33961781]; TRIM67 (BioGRID) [PMID 36215168]; TRO (BioGRID) [PMID 26186194]; TSPYL1 (BioGRID) [PMID 33961781]; TSPYL2 (BioGRID) [PMID 33961781]; TTF1 (BioGRID) [PMID 33961781]; TUBA8 (IntAct/BioGRID) [PMID 26186194, 28514442]; TUBG1 (BioGRID) [PMID 23443559]; TUBGCP4 (BioGRID) [PMID 23443559]; TUT7 (BioGRID) [PMID 33961781]; TWNK (BioGRID) [PMID 33961781]; U2SURP (BioGRID) [PMID 33961781]; UBA52 (IntAct/BioGRID) [PMID 25901680, 26344197, 29143818, 33479117]; UBB (BioGRID) [PMID 26344197]; UBC (BioGRID) [PMID 26344197]; UBE2O (BioGRID) [PMID 36273042]; UBL4A (BioGRID) [PMID 23246001]; UCHL3 (BioGRID) [PMID 30559450]; UFL1 (BioGRID) [PMID 32807901]; UPF2 (BioGRID) [PMID 15231747]; URB1 (BioGRID) [PMID 33961781]; URB2 (BioGRID) [PMID 33961781].
RPL13 interacts with UTP14A (BioGRID) [PMID 33961781]; UTP18 (BioGRID) [PMID 33961781]; UTP23 (BioGRID) [PMID 33961781]; UTP3 (BioGRID) [PMID 33961781]; VCAM1 (IntAct/BioGRID) [PMID 19738201, 22623428]; VCP (BioGRID) [PMID 23443559, 35562734, 36300783]; VRK1 (BioGRID) [PMID 28927264]; VRK3 (BioGRID) [PMID 28927264]; WDR12 (BioGRID) [PMID 33961781]; WDR5 (BioGRID) [PMID 33022573]; WDR74 (BioGRID) [PMID 33961781]; WEE2-AS1 (BioGRID) [PMID 36123327]; WWP2 (BioGRID) [PMID 31048545]; XPC (IntAct) [PMID 34591642]; XRN1 (BioGRID) [PMID 33961781]; YAP1 (BioGRID) [PMID 31501420]; YBX1 (BioGRID) [PMID 33961781]; YBX3 (BioGRID) [PMID 33961781]; YTHDC2 (BioGRID) [PMID 33961781]; ZBTB11 (BioGRID) [PMID 33961781]; ZBTB24 (BioGRID) [PMID 33961781]; ZBTB41 (BioGRID) [PMID 33961781]; ZBTB47 (BioGRID) [PMID 33961781]; ZC3H10 (BioGRID) [PMID 33961781]; ZC3H18 (IntAct/BioGRID) [PMID 29298432, 33961781].
RPL13 interacts with ZC3H3 (BioGRID) [PMID 33961781]; ZC3HAV1 (IntAct/BioGRID) [PMID 28514442, 33961781]; ZCCHC7 (BioGRID) [PMID 33961781]; ZFP62 (BioGRID) [PMID 33961781]; ZFP90 (BioGRID) [PMID 33961781]; ZFP91 (BioGRID) [PMID 33961781]; ZFR (BioGRID) [PMID 33961781]; ZNF142 (BioGRID) [PMID 33961781]; ZNF16 (BioGRID) [PMID 33961781]; ZNF22 (BioGRID) [PMID 33961781]; ZNF317 (BioGRID) [PMID 26186194, 33961781]; ZNF346 (BioGRID) [PMID 33961781]; ZNF354A (BioGRID) [PMID 33961781]; ZNF48 (BioGRID) [PMID 33961781]; ZNF485 (BioGRID) [PMID 33961781]; ZNF512 (IntAct/BioGRID) [PMID 28514442, 33961781]; ZNF574 (BioGRID) [PMID 33961781]; ZNF629 (BioGRID) [PMID 33961781]; ZNF638 (BioGRID) [PMID 33961781]; ZNF646 (BioGRID) [PMID 33961781]; ZNF668 (BioGRID) [PMID 33961781]; ZNF746 (BioGRID) [PMID 25315684]; ZNF766 (BioGRID) [PMID 33961781]; ZNF768 (BioGRID) [PMID 33961781]; ZNF770 (BioGRID) [PMID 33961781].
RPL13 interacts with ZNF771 (BioGRID) [PMID 33961781]; ZNF791 (BioGRID) [PMID 33961781]; ZNF813 (BioGRID) [PMID 33961781]; ZNF845 (BioGRID) [PMID 33961781]; ZNF865 (BioGRID) [PMID 33961781]; ZRANB1 (BioGRID) [PMID 35944360].
RPL13 is in a complex with ACTA2 (CORUM) [PMID 12777385]; ACTG2 (CORUM) [PMID 12777385]; BRIX1 (CORUM) [PMID 12777385]; DDX21 (CORUM) [PMID 12777385]; DHX9 (CORUM) [PMID 12777385]; DICER1 (CORUM) [PMID 17507929]; EBNA1BP2 (CORUM) [PMID 12777385]; EEF1A1 (CORUM) [PMID 12777385]; EEF2 (CORUM) [PMID 12777385]; EIF6 (CORUM) [PMID 17507929]; FAU (CORUM) [PMID 14681386]; FBL (CORUM) [PMID 12777385]; GNL3 (CORUM) [PMID 12777385]; H1-10 (CORUM) [PMID 12777385]; H1-3 (CORUM) [PMID 12777385]; H2BC14 (CORUM) [PMID 12777385]; HNRNPA1 (CORUM) [PMID 12777385]; HNRNPM (CORUM) [PMID 12777385]; HNRNPU (CORUM) [PMID 12777385]; IGF2BP1 (CORUM) [PMID 12777385]; ILF2 (CORUM) [PMID 12777385]; ILF3 (CORUM) [PMID 12777385]; LUC7L2 (CORUM) [PMID 12777385]; LYAR (CORUM) [PMID 12777385]; MOV10 (CORUM) [PMID 17507929].
RPL13 is in a complex with MYBBP1A (CORUM) [PMID 12777385]; NAP1L1 (CORUM) [PMID 12777385]; NCL (CORUM) [PMID 12777385]; NOLC1 (CORUM) [PMID 12777385]; NOP56 (CORUM) [PMID 12777385]; NOP58 (CORUM) [PMID 12777385]; NPM1 (CORUM) [PMID 12777385]; PWP1 (CORUM) [PMID 12777385]; RBM28 (CORUM) [PMID 12777385]; RNA28S5 (IntAct) [PMID 14681455, 25901680, 26684695, 30075139, 34081545, 36517592]; RNA5-8S5 (IntAct) [PMID 14681455, 25901680, 26684695, 30075139, 34081545, 36517592]; RNA5S17 (IntAct) [PMID 14681455, 25901680, 26684695, 30075139, 34081545, 36517592]; RPL10 (IntAct/CORUM) [PMID 12777385, 14681386, 14681455, 25901680, 26684695, 30075139 and 2 more]; RPL10A (IntAct/CORUM) [PMID 12777385, 14681386, 14681455, 17507929, 25901680, 26684695 and 3 more]; RPL10L (IntAct) [PMID 14681455, 25901680, 30075139]; RPL11 (IntAct/CORUM) [PMID 12777385, 14681386, 14681455, 17507929, 25901680, 26684695 and 3 more]; RPL12 (IntAct/CORUM) [PMID 12777385, 14681386, 14681455, 17507929, 25901680, 26684695 and 3 more]; RPL13A (IntAct/CORUM) [PMID 12777385, 14681386, 14681455, 25901680, 26684695, 30075139 and 2 more]; RPL14 (IntAct/CORUM) [PMID 12777385, 14681386, 14681455, 17507929, 25901680, 26684695 and 3 more]; RPL15 (IntAct/CORUM) [PMID 12777385, 14681386, 14681455, 17507929, 25901680, 26684695 and 3 more]; RPL17 (IntAct/CORUM) [PMID 12777385, 14681386, 14681455, 25901680, 26684695, 30075139 and 2 more]; RPL18 (IntAct/CORUM) [PMID 12777385, 14681386, 14681455, 25901680, 26684695, 30075139 and 2 more]; RPL18A (IntAct/CORUM) [PMID 12777385, 14681386, 14681455, 17507929, 25901680, 26684695 and 3 more]; RPL19 (IntAct/CORUM) [PMID 12777385, 14681386, 14681455, 17507929, 25901680, 26684695 and 3 more]; RPL21 (IntAct/CORUM) [PMID 12777385, 14681386, 14681455, 17507929, 25901680, 26684695 and 3 more].
RPL13 is in a complex with RPL22 (CORUM) [PMID 12777385, 14681386]; RPL23 (IntAct/CORUM) [PMID 12777385, 14681386, 14681455, 25901680, 26684695, 30075139 and 2 more]; RPL23A (IntAct/CORUM) [PMID 12777385, 14681386, 14681455, 25901680, 26684695, 30075139 and 2 more]; RPL24 (IntAct/CORUM) [PMID 12777385, 14681386, 14681455, 25901680, 26684695, 30075139 and 2 more]; RPL26 (CORUM) [PMID 12777385, 14681386]; RPL27 (IntAct/CORUM) [PMID 12777385, 14681386, 14681455, 17507929, 25901680, 26684695 and 3 more]; RPL27A (IntAct/CORUM) [PMID 12777385, 14681386, 14681455, 25901680, 26684695, 30075139 and 2 more]; RPL28 (IntAct/CORUM) [PMID 12777385, 14681386, 14681455, 17507929, 25901680, 26684695 and 3 more]; RPL29 (IntAct/CORUM) [PMID 12777385, 14681386, 14681455, 25901680, 26684695, 30075139 and 2 more]; RPL3 (IntAct/CORUM) [PMID 12777385, 14681386, 14681455, 25901680, 30075139]; RPL30 (IntAct/CORUM) [PMID 12777385, 14681386, 14681455, 17507929, 25901680, 26684695 and 3 more]; RPL31 (IntAct/CORUM) [PMID 12777385, 14681386, 14681455, 25901680, 26684695, 30075139 and 2 more]; RPL32 (IntAct/CORUM) [PMID 12777385, 14681386, 14681455, 17507929, 25901680, 26684695 and 3 more]; RPL34 (IntAct/CORUM) [PMID 14681386, 14681455, 17507929, 25901680, 26684695, 30075139 and 2 more]; RPL35 (IntAct/CORUM) [PMID 12777385, 14681386, 14681455, 25901680, 26684695, 30075139 and 2 more]; RPL35A (IntAct/CORUM) [PMID 12777385, 14681386, 14681455, 17507929, 25901680, 26684695 and 3 more]; RPL36 (IntAct/CORUM) [PMID 12777385, 14681386, 14681455, 17507929, 25901680, 26684695 and 3 more]; RPL36A (IntAct/CORUM) [PMID 12777385, 14681386, 14681455, 25901680, 26684695, 30075139 and 2 more]; RPL37 (IntAct/CORUM) [PMID 14681386, 14681455, 25901680, 26684695, 30075139, 34081545 and 1 more]; RPL37A (IntAct/CORUM) [PMID 12777385, 14681386, 14681455, 17507929, 25901680, 26684695 and 3 more]; RPL38 (IntAct/CORUM) [PMID 14681386, 14681455, 25901680, 26684695, 30075139, 34081545 and 1 more]; RPL39 (IntAct/CORUM) [PMID 12777385, 14681386, 14681455, 25901680, 26684695, 30075139 and 2 more]; RPL39L (IntAct) [PMID 14681455, 25901680, 30075139]; RPL3L (IntAct) [PMID 14681455, 25901680, 26684695, 30075139, 34081545, 36517592]; RPL4 (IntAct/CORUM) [PMID 12777385, 14681386, 14681455, 25901680, 26684695, 30075139 and 2 more].
RPL13 is in a complex with RPL41 (IntAct/CORUM) [PMID 14681386, 14681455, 25901680, 26684695, 30075139, 34081545 and 1 more]; RPL5 (IntAct/CORUM) [PMID 12777385, 14681386, 14681455, 25901680, 26684695, 30075139 and 2 more]; RPL6 (IntAct/CORUM) [PMID 12777385, 14681386, 14681455, 25901680, 26684695, 30075139 and 2 more]; RPL7 (IntAct/CORUM) [PMID 12777385, 14681386, 14681455, 17507929, 25901680, 26684695 and 3 more]; RPL7A (IntAct/CORUM) [PMID 12777385, 14681386, 14681455, 17507929, 25901680, 26684695 and 3 more]; RPL8 (IntAct/CORUM) [PMID 12777385, 14681386, 14681455, 25901680, 26684695, 30075139 and 2 more]; RPL9 (IntAct/CORUM) [PMID 12777385, 14681386, 14681455, 25901680, 26684695, 30075139 and 2 more]; RPL9P7 (IntAct/CORUM) [PMID 12777385, 14681386, 14681455, 25901680, 26684695, 30075139 and 2 more]; RPL9P8 (IntAct/CORUM) [PMID 12777385, 14681386, 14681455, 25901680, 26684695, 30075139 and 2 more]; RPLP0 (IntAct/CORUM) [PMID 12777385, 14681386, 14681455, 25901680, 26684695, 30075139 and 2 more]; RPLP1 (IntAct/CORUM) [PMID 12777385, 14681386, 14681455, 17507929, 25901680, 26684695 and 3 more]; RPLP2 (IntAct/CORUM) [PMID 12777385, 14681386, 14681455, 17507929, 25901680, 26684695 and 3 more]; RPS10 (CORUM) [PMID 14681386]; RPS11 (CORUM) [PMID 12777385, 14681386]; RPS12 (CORUM) [PMID 12777385, 14681386]; RPS13 (CORUM) [PMID 12777385, 14681386]; RPS14 (CORUM) [PMID 12777385, 14681386]; RPS15 (CORUM) [PMID 12777385, 14681386]; RPS15A (CORUM) [PMID 12777385, 14681386]; RPS16 (CORUM) [PMID 12777385, 14681386]; RPS17 (CORUM) [PMID 12777385, 14681386]; RPS18 (CORUM) [PMID 12777385, 14681386]; RPS19 (CORUM) [PMID 14681386]; RPS2 (CORUM) [PMID 12777385, 14681386]; RPS20 (CORUM) [PMID 14681386].
RPL13 is in a complex with RPS21 (CORUM) [PMID 14681386]; RPS23 (CORUM) [PMID 12777385, 14681386]; RPS24 (CORUM) [PMID 12777385, 14681386]; RPS25 (CORUM) [PMID 14681386]; RPS26 (CORUM) [PMID 14681386]; RPS27 (CORUM) [PMID 14681386]; RPS27A (CORUM) [PMID 14681386]; RPS28 (CORUM) [PMID 14681386]; RPS29 (CORUM) [PMID 12777385, 14681386]; RPS3 (CORUM) [PMID 14681386]; RPS3A (CORUM) [PMID 12777385, 14681386]; RPS4X (CORUM) [PMID 14681386]; RPS4Y1 (CORUM) [PMID 14681386]; RPS5 (CORUM) [PMID 14681386]; RPS6 (CORUM) [PMID 12777385, 14681386]; RPS7 (CORUM) [PMID 12777385, 14681386]; RPS8 (CORUM) [PMID 12777385, 14681386]; RPS9 (CORUM) [PMID 12777385, 14681386]; RPSA (CORUM) [PMID 14681386]; RSL1D1 (CORUM) [PMID 12777385]; RSL24D1 (CORUM) [PMID 17507929]; SCYL2 (CORUM) [PMID 12777385]; SLC25A5 (CORUM) [PMID 12777385]; SNU13 (CORUM) [PMID 12777385]; SRP14 (CORUM) [PMID 12777385].
RPL13 is in a complex with SRPK1 (CORUM) [PMID 12777385]; TCOF1 (CORUM) [PMID 12777385]; TOP1 (CORUM) [PMID 12777385]; TUBA1A (CORUM) [PMID 12777385]; TUBB1 (CORUM) [PMID 12777385]; TUFM (CORUM) [PMID 12777385]; U2AF1 (CORUM) [PMID 12777385]; U2AF2 (CORUM) [PMID 12777385]; UBA52 (IntAct/CORUM) [PMID 14681386, 14681455, 25901680, 26684695, 30075139, 34081545 and 1 more]; YBX1 (CORUM) [PMID 12777385].